Organism: Escherichia coli K-12
Source: Gene Ontology annotations
Aspect: biological process
Evidence codes: IMP mutant phenotype; ISS sequence or structural similarity

Genes annotated directly (2):
- cycA (D-serine/alanine/glycine:H(+)symporter): acts upstream of or within, IMP PMID:4574696
- dsdX (D-serine transporter): acts upstream of or within, ISS PMID:16952954

GO term: D-serine transmembrane transport
The process in which of D-serine, the D-enantiomer of 2-amino-3-hydroxypropanoic acid is transported across a lipid bilayer, from one side of a membrane to the other, by means of some agent such as a transporter or pore.
Identifier: GO:0042942
Parent terms: is a amino acid transmembrane transport; is a serine transport; is a D-amino acid transport; is a carboxylic acid transmembrane transport
